# negative regulation of chemokine-mediated signaling pathway

Organism: Gallus gallus
Source: Gene Ontology annotations
Aspect: biological process
Evidence codes: IEA electronic annotation

Any process that decreases the rate, frequency or extent of a chemokine-mediated signaling pathway.

Genes annotated directly: involved in, IEA (5):
GPR182, ROBO1, SH2B3, SLIT2, SLIT3

Identifier: GO:0070100
Synonyms: negative regulation of chemokine-mediated signalling pathway
Parent terms: is a negative regulation of cytokine-mediated signaling pathway; is a negative regulation of G protein-coupled receptor signaling pathway; is a regulation of chemokine-mediated signaling pathway
Regulates: negatively regulates chemokine-mediated signaling pathway
